frontotemporal dementia 2
Rattus norvegicus, Rat Genome Database disease ontology annotations

A frontotemporal dementia characterized by variable phenotypic expression typically including social, behavioral, or language deterioration, rather than memory or motor deficits and the presence of TARDBP-positive inclusions that has material basis in mutation in the GRN gene on chromosome 17q21.31.

Identifier: DOID:0060672
Synonyms: frontotemporal dementia with TDP43 inclusions, GRN-related; frontotemporal lobar degeneration with ubiquitin positive inclusions; FTD2; FTD-GRN; FTD-PGRN; FTDU
Parent terms: is a autosomal dominant disease; is a autosomal recessive disease; is a frontotemporal dementia
Evidence codes: ISO sequence orthology; ISS sequence or structural similarity

Genes annotated directly (2):
- Tardbp (TAR DNA binding protein): ISS from MouseDO
- Grn (granulin precursor): ISO from OMIM; ISO from ClinVar PMID:12459547; ISO PMID:19649643; 1 more
